Factor: SP3 (Sp3 transcription factor) (part 3 of 3)
Species: Homo sapiens
Database: GTRD 20.06
Method: at least one ChIP-seq meta-cluster of the factor in the promoter, -1000 to +100 bp from the transcription start site

Bound genes, continued:
PHKG2, PHLDA1, PHLDA3, PHLDB1, PHLPP1, PHOSPHO1, PHOSPHO2, PHPT1, PHRF1, PHTF2, PHYH, PHYHIPL, PHYKPL, PI4K2A, PI4KA, PI4KB, PIAS1, PIAS3, PIAS4, PIBF1, PICALM, PICART1, PICK1, PIDD1, PIERCE1,
PIGH, PIGK, PIGM, PIGP, PIGQ, PIGU, PIGX, PIH1D1, PIH1D2, PIK3AP1, PIK3C2B, PIK3C3, PIK3CA, PIK3CA-DT, PIK3CD, PIK3CD-AS2, PIK3R1, PIK3R3, PIK3R5, PIK3R5-DT, PIKFYVE, PIM1, PIM2, PIM3, PIN1,
PIN1-DT, PINX1, PIP4K2A, PIP4P1, PIP5K1B, PIP5KL1, PIPOX, PIR, PISD, PITPNA, PITPNA-AS1, PITPNC1, PITRM1, PITX1, PITX2, PITX3, PJA1, PJA2, PJVK, PKD1, PKD1L2, PKD1P6, PKIB, PKM, PKMYT1,
PKN2, PKNOX1, PKP2, PLA2G15, PLA2G6, PLA2G7, PLAUR, PLBD2, PLCB3, PLCB4, PLCD1, PLCG1, PLCG1-AS1, PLCH2, PLCXD1, PLCXD2, PLD3, PLEKHA4, PLEKHA5, PLEKHA8, PLEKHB1, PLEKHG4B, PLEKHG5, PLEKHH2, PLEKHH3,
PLEKHJ1, PLEKHM3, PLEKHO2, PLIN5, PLK1, PLK2, PLK3, PLK4, PLLP, PLOD1, PLOD3, PLPP3, PLPP6, PLS3, PLSCR4, PLTP, PLXDC1, PLXNA4, PLXNB1, PLXND1, PMEL, PMEPA1, PML, PMM1, PMP22,
PMPCA, PMS1, PMS2, PMS2P3, PMS2P4, PNCK, PNKD, PNKP, PNMA2, PNPLA2, PNPLA3, PNPLA6, PNPLA7, PNPLA8, PNPT1, PNRC1, POC1A, POC5, POFUT2, POFUT4, POGK, POGLUT2, POGLUT3, POGZ, POLB,
POLD2, POLD3, POLD4, POLDIP2, POLE, POLE2, POLE3, POLE4, POLG2, POLH, POLI, POLK, POLL, POLM, POLN, POLQ, POLR1C, POLR1E, POLR1F, POLR1G, POLR1H, POLR1HASP, POLR2E, POLR2H, POLR2J,
POLR2J4, POLR2K, POLR2M, POLR3B, POLR3F, POLR3G, POLR3H, POLR3K, POMP, POMT1, POP1, POP4, POP5, POR, PORCN, PORCN-DT, POU2F1, POU2F2, POU3F1, POU3F2, POU6F1, PPA1, PPARD, PPAT, PPCDC,
PPCS, PPDPF, PPFIA1, PPFIA3, PPFIBP1, PPHLN1, PPIE, PPIF, PPIL4, PPM1B, PPM1F, PPM1G, PPM1J, PPM1K, PPM1K-DT, PPM1M, PPME1, PPP1CA, PPP1R10, PPP1R11, PPP1R12B, PPP1R12C, PPP1R13L, PPP1R14C, PPP1R15B,
PPP1R16A, PPP1R18, PPP1R21, PPP1R35, PPP1R37, PPP1R3B, PPP1R7, PPP1R8, PPP2CA, PPP2CB, PPP2R1B, PPP2R2C, PPP2R2D, PPP2R3B, PPP2R3C, PPP2R5B, PPP3CA, PPP3CA-DT, PPP3R1, PPP4R1, PPP4R3A, PPP4R3B, PPP4R3B-DT, PPP4R4, PPP6C,
PPP6R2, PPRC1, PPT1, PPTC7, PRADC1, PRAF2, PRC1, PRCC, PRCP, PRDM11, PRDM6, PRDX1, PRDX2, PRDX4, PREB, PRECSIT, PRELID2, PREPL, PRICKLE2, PRICKLE3, PRIM2, PRIMA1, PRIMPOL, PRKAA2, PRKACA,
PRKAR1B, PRKAR2A-AS1, PRKCA, PRKCB, PRKCG, PRKCI, PRKCSH, PRKCZ, PRKD2, PRKDC, PRKN, PRKRA, PRKRIP1, PRMT3, PRMT5, PRMT5-DT, PROCA1, PRODHLP, PRORP, PROSER1, PROSER3, PROX1, PROX1-AS1, PRP4K, PRPF31,
PRPF4, PRPF6, PRPS2, PRPSAP1, PRPSAP2, PRR11, PRR14, PRR14L, PRR29, PRR3, PRR35, PRR36, PRR5, PRR5-ARHGAP8, PRR5L, PRRC2B, PRRG2, PRRX2, PRSS16, PRSS22, PRSS27, PRSS35, PRTFDC1, PRTG, PRUNE1,
PRXL2A, PRXL2C, PSAP, PSD, PSEN1, PSEN2, PSG4, PSIP1, PSKH1, PSMA1, PSMA2, PSMA5, PSMA6, PSMB1, PSMB10, PSMB4, PSMB5, PSMB7, PSMB8, PSMB9, PSMC2, PSMC4, PSMC5, PSMC6, PSMD1,
PSMD11, PSMD12, PSMD14, PSMD14-DT, PSMD2, PSMD3, PSMD6, PSMD9, PSME1, PSME2, PSMF1, PSMG1, PSMG2, PSMG4, PSPH, PSTK, PTBP1, PTBP3, PTCD1, PTCD2, PTCH1, PTDSS2, PTEN, PTER, PTGER2,
PTGER3, PTGES, PTGES2, PTGES2-DT, PTGES3, PTGES3L, PTGES3L-AARSD1, PTGFRN, PTGIR, PTGR2, PTK2B, PTK6, PTK7, PTMS, PTOV1, PTOV1-AS1, PTP4A1, PTP4A2, PTPMT1, PTPN1, PTPN11, PTPN12, PTPN13, PTPN18, PTPN2,
PTPN23, PTPN6, PTPRD, PTPRD-AS1, PTPRH, PTPRO, PTPRS, PTPRU, PTRH2, PTRHD1, PTTG1, PUF60, PUM2, PURB, PURG, PUSL1, PWWP2A, PWWP3A, PXMP2, PXMP4, PXN, PXN-AS1, PXT1, PYROXD1, PYURF,
QARS1, QRFPR, QSOX2, QTGAL, QTRT1, QTRT2, R3HCC1L, R3HDM2, R3HDM2-DT, RAB11A, RAB11B, RAB11B-AS1, RAB11FIP1, RAB11FIP2, RAB11FIP3, RAB11FIP4, RAB11FIP5, RAB14, RAB18, RAB1A, RAB1B, RAB22A, RAB23, RAB26, RAB29,
RAB2B, RAB30, RAB30-DT, RAB33B, RAB33B-AS1, RAB3A, RAB3D, RAB3IL1, RAB40B, RAB40C, RAB43, RAB5B, RAB5C, RAB5IF, RAB6A, RAB6B, RAB7A, RAB8B, RAB9A, RABEP1, RABEP2, RABEPK, RABGAP1L, RABGAP1L-DT, RABGEF1,
RABL3, RAC1, RAC3, RACGAP1, RACK1, RAD1, RAD17, RAD18, RAD21, RAD21-AS1, RAD21L1, RAD23B, RAD50, RAD51, RAD51-AS1, RAD51AP2, RAD51B, RAD51D, RAD52, RADIL, RAET1K, RAF1, RAG1, RAI2, RALA,
RALB, RALGAPA2, RALGAPB, RALGDS, RALGPS1, RALY, RANBP1, RANBP10, RANBP17, RANBP6, RANBP9, RANGRF, RAP1GAP2, RAP1GDS1, RAP2A, RAP2B, RAPGEF3, RAPGEF6, RAPGEFL1, RARA, RARG, RARS2, RASA1, RASAL1, RASD1,
RASGEF1A, RASGRP4, RASIP1, RASL10A, RASL10B, RASL11A, RASSF10, RASSF2, RASSF7, RAVER1, RAVER2, RAX, RB1CC1, RBBP5, RBBP7, RBBP9, RBFA, RBFOX2, RBIS, RBKS, RBL1, RBM11, RBM15B, RBM18, RBM25,
RBM27, RBM27-POU4F3, RBM28, RBM34, RBM39, RBM42, RBM4B, RBM8A, RBMS1, RBMS2, RBMX, RBMXL1, RBP1, RBPMS, RBPMS-AS1, RC3H1, RC3H1-DT, RC3H2, RCAN1, RCAN2, RCAN2-DT, RCC1L, RCC2, RCHY1, RCN2,
RCOR1, RCOR3, RDH10-AS1, RDH13, RDH14, RDM1, RDM1P5, RECQL4, RECQL5, REEP4, REEP5, RELA, RELB, RELL1, RELL2, REPS1, RESF1, RETREG2, RETSAT, REX1BD, REXO4, REXO5, RFC1, RFC2, RFC5,
RFESD, RFT1, RFWD3, RFX2, RFX3, RGCC, RGS10, RGS12, RGS16, RGS19, RGS2, RGS3, RGS5, RHBDF1, RHBDF2, RHEB, RHEBL1, RHOA, RHOB, RHOBTB1, RHOBTB2, RHOC, RHOF, RHOV, RHPN1,
RHPN1-AS1, RHPN2, RIC1, RIC8A, RIDA, RIF1, RILP, RILPL2, RIMKLB, RIMOC1, RIMS3, RIOK3, RIPK1, RIPK4, RIT1, RLF, RLIG1, RMC1, RMDN1, RMDN3, RMI1, RMI2, RMND1, RMND5B, RMP24,
RMP64, RMRP, RN7SK, RN7SL346P, RN7SL446P, RN7SL521P, RN7SL688P, RNA5SP146, RNASE4, RNASEH1, RNASEH1-DT, RNASEH2C, RNASEK, RNASEK-C17orf49, RND1, RND2, RNF10, RNF103, RNF103-CHMP3, RNF11, RNF111, RNF114, RNF126, RNF128, RNF13,
RNF130, RNF138, RNF14, RNF141, RNF149, RNF150, RNF152, RNF157, RNF157-AS1, RNF168, RNF170, RNF185, RNF187, RNF19A, RNF19B, RNF20, RNF213-AS1, RNF215, RNF216P1, RNF217, RNF24, RNF26, RNF31, RNF32, RNF32-DT,
RNF34, RNF43, RNF6, RNFT2, RNGTT, RNMT, RNPEP, RNU1-6P, RNU2-17P, RNU2-37P, RNU6-2, RNU6-9, RNU6-92P, RNU6ATAC, RNU7-27P, RNVU1-23, RNVU1-28, RNVU1-4, RNVU1-6, ROBO3, ROCK2, ROGDI, ROM1, RORA-AS1, ROSSALIND,
RP2, RPAP1, RPE, RPF2, RPGR, RPGRIP1L, RPIA, RPL10A, RPL10P15, RPL11, RPL12, RPL13A, RPL13P5, RPL14, RPL15, RPL17, RPL17-C18orf32, RPL18, RPL18A, RPL21, RPL22, RPL23, RPL23A, RPL23AP79, RPL23AP82,
RPL26, RPL27, RPL27A, RPL29, RPL3, RPL30, RPL31, RPL32P3, RPL34, RPL34-DT, RPL35, RPL35A, RPL37, RPL38, RPL39L, RPL4, RPL41, RPL5, RPL6, RPL7A, RPL8, RPLP0, RPLP1, RPP14, RPP21,
RPP25L, RPP40, RPS10, RPS10-NUDT3, RPS12, RPS13, RPS14, RPS15, RPS15A, RPS16, RPS17, RPS18, RPS19, RPS19BP1, RPS2, RPS20, RPS23, RPS24, RPS26, RPS27, RPS27L, RPS27P30, RPS28, RPS3, RPS3A,
RPS4X, RPS6, RPS6KA2, RPS6KA3, RPS6KA5, RPS6KB2, RPS7, RPS8, RPS9, RPSAP31, RPTOR, RPUSD3, RPUSD4, RRAGA, RRAGB, RRAGC, RRAGC-DT, RRAGD, RREB1, RRN3, RRN3P1, RRP1, RRP12, RRP15, RRP7A,
RRP8, RRP9, RRS1, RSBN1, RSBN1L, RSF1, RSL1D1, RSL24D1, RSPH1, RSPH1-DT, RSRC2, RSRP1, RSU1, RTF1, RTKN, RTL8A, RTL8C, RTN4, RTN4R, RTN4RL1, RTRAF, RTTN, RUBCNL, RUFY1, RUMY1,
RUNDC1, RUNDC3A, RUNX3, RUSC1, RUSC1-AS1, RUSF1, RUSF1-DT, RUVBL1-AS1, RWDD1, RWDD4, RXFP4, RXRB, RXYLT1, RYR1, RYR2, S100A10, S100A11, S100A2, S100A4, S1PR1, S1PR5, SACK1D, SACK1E, SACK1H, SACM1L,
SACS, SAE1, SALL2, SAMD10, SAMD11, SAMD4B, SAMM50, SAP130, SAP18, SAP30, SAP30-DT, SAP30BP, SAR1A, SAR1B, SARDH, SARNP, SARS1, SART3, SASS6, SAT1, SAT1-DT, SAXO1, SAXO2, SAXO6, SBDS,
SBDSP1, SBF1, SBK1, SBNO1, SBNO1-AS1, SBNO2, SCAF1, SCAF11, SCAI, SCAMP4, SCAND3, SCAND3-AS1, SCAP, SCAPER, SCARB1, SCARNA16, SCARNA2, SCFD1, SCFD2, SCG3, SCIN, SCLT1, SCLY, SCN1B, SCN3B,
SCN9A, SCNN1G, SCO2, SCOC, SCPEP1, SCRIB, SCRN2, SCRN3, SCYL2, SCYL3, SDAD1P1, SDCBP, SDE2, SDF4, SDHAF1, SDHAF2, SDHAF3, SDHAF4, SDHAP3, SDHB, SDHC, SDK1, SDK2, SEC11A, SEC11C,
SEC13, SEC14L1, SEC14L5, SEC22A, SEC22B, SEC22C, SEC23A, SEC23B, SEC23IP, SEC24C, SEC61A2, SEC62, SECISBP2L, SEL1L, SELENBP1, SELENOF, SELENOH, SELENOI, SELENOK, SELENOO, SELENOP, SELENOS, SELENOW, SEMA3B, SEMA3G,
SEMA4C, SEMA4D, SEMA4F, SEMA6A, SEMA6C, SEMA7A, SENP1, SENP6, SENP7, SENP8, SEPSECS, SEPTIN1, SEPTIN10, SEPTIN11, SEPTIN4, SEPTIN6, SEPTIN7, SEPTIN7-DT, SEPTIN7P13, SEPTIN7P2, SEPTIN8, SEPTIN9, SERBP1, SERF2, SERHL2,
SERINC1, SERINC4, SERPINB8, SERPING1, SERPINI1, SERTAD2, SESN1, SESN2, SESTD1, SET, SETD1A, SETD5, SETD9, SETDB1, SETMAR, SETX, SF3A2, SF3A3, SF3B2, SF3B5, SF3B6, SFMBT2, SFN, SFPQ, SFSWAP,
SFXN2, SFXN3, SGF29, SGK1, SGK3, SGMS1, SGMS2, SGO1, SGO2, SGPP1, SGSM3, SGTA, SH2B1, SH2B3, SH2D3A, SH2D3C, SH2D5, SH2D6, SH3BGRL3, SH3BP1, SH3BP2, SH3BP5, SH3D19, SH3GL2, SH3GLB2,
SH3KBP1, SH3YL1, SHC1, SHC2, SHC4, SHISA7, SHKBP1, SIAE, SIAH2, SIDT2, SIGMAR1, SIK2, SIKE1, SIM1, SIM2, SIN3A, SIN3B, SIPA1L1, SIRAL1, SIRT1, SIRT2, SIRT4, SIRT6, SIRT7, SIX4,
SKA2, SKAP2, SKI, SKIC2, SKIC8, SKIDA1, SKIL, SKP1, SKP2, SLAIN1, SLAIN2, SLBP, SLC10A3, SLC12A2, SLC12A2-DT, SLC12A4, SLC12A5, SLC12A5-AS1, SLC12A7, SLC15A4, SLC16A1, SLC16A13, SLC16A5, SLC16A6, SLC16A9,
SLC17A7, SLC18B1, SLC19A1, SLC1A4, SLC1A5, SLC22A11, SLC22A4, SLC23A2, SLC24A1, SLC24A4, SLC25A1, SLC25A16, SLC25A23, SLC25A25, SLC25A26, SLC25A28, SLC25A3, SLC25A30, SLC25A33, SLC25A37, SLC25A4, SLC25A40, SLC25A42, SLC25A44, SLC27A1,
SLC27A3, SLC27A4, SLC28A2-AS1, SLC29A4, SLC2A1, SLC2A1-DT, SLC2A13, SLC2A4, SLC2A8, SLC30A10, SLC30A3, SLC30A5, SLC30A6, SLC30A6-DT, SLC30A7, SLC31A1, SLC32A1, SLC33A1, SLC33A2, SLC35A1, SLC35B1, SLC35C1, SLC35D1, SLC35D4, SLC35E2B,
SLC35E4, SLC35F3, SLC35H1, SLC36A1, SLC36A4, SLC37A1, SLC38A12, SLC38A2, SLC38A4-AS1, SLC38A6, SLC38A9, SLC39A1, SLC39A11, SLC39A13, SLC39A14, SLC39A3, SLC39A4, SLC39A6, SLC39A7, SLC39A8, SLC3A2, SLC41A2, SLC43A1, SLC44A1, SLC44A3,
SLC44A3-AS1, SLC46A1, SLC48A1, SLC4A11, SLC4A1AP, SLC4A2, SLC4A3, SLC4A7, SLC4A8, SLC50A1, SLC5A3, SLC5A6, SLC67A1, SLC68A1, SLC6A15, SLC6A17, SLC6A6, SLC6A8, SLC71A1, SLC71A2, SLC71A3P, SLC75A1, SLC7A7, SLC7A8, SLC8B1,
SLC9A1, SLC9A5, SLC9A6, SLC9B1, SLC9D1, SLCO2A1, SLFN11, SLFN5, SLIT1, SLMAP, SLU7, SLX9, SMAD3, SMAD7, SMAGP, SMAP2, SMARCA2, SMARCC1, SMARCC2, SMARCD2, SMARCE1, SMC4, SMC5, SMCR8, SMDT1,
SMG1, SMG1P1, SMG1P3, SMG6, SMG7, SMIM1, SMIM10L2A, SMIM10L2B, SMIM12, SMIM13, SMIM2-AS1, SMIM20, SMIM7, SMO, SMOC2, SMOX, SMPD1, SMPD3, SMPD4, SMPDL3B, SMS, SMTNL2, SMU1, SMYD5, SNAI1,
SNAI3-AS1, SNAP25-AS1, SNAP29, SNAPC2, SNAPC3, SNCAIP, SNCB, SND1, SNED1, SNHG10, SNHG12, SNHG16, SNHG17, SNHG20, SNHG25, SNHG33, SNHG4, SNHG7, SNHG8, SNIP1, SNORA13, SNORA16A, SNORA21, SNORA24, SNORA26,
SNORA48, SNORA50C, SNORA57, SNORA78, SNORD101, SNORD104, SNORD15A, SNORD42B, SNORD43, SNORD54, SNORD55, SNORD58B, SNORD95, SNRNP200, SNRNP25, SNRNP27, SNRNP40, SNRNP48, SNRNP70, SNRPA, SNRPA1, SNRPA1-DT, SNRPB, SNRPC, SNRPD3,
SNRPE, SNRPF, SNRPF-DT, SNTA1, SNTB2, SNUPN, SNX1, SNX10, SNX11, SNX16, SNX17, SNX21, SNX24, SNX25, SNX27, SNX29, SNX3, SNX30, SNX30-DT, SNX33, SNX6, SNX8, SOAT1, SOCS1, SOCS2,
SOCS2-AS1, SOCS4, SOCS5, SOCS7, SORD, SOS1, SOS2, SOWAHB, SOWAHC, SOWAHD, SOX12, SOX13, SOX18, SOX2-OT, SOX7, SOX8, SP1, SP110, SP4, SP7, SPA17, SPAG1, SPAG16, SPAG17, SPAG4,
SPAG5, SPAG8, SPAG9, SPAST, SPATA13, SPATA2, SPATA24, SPATA33, SPATS2L, SPC24, SPC25, SPCS2, SPCS3, SPECC1, SPEG, SPHK1, SPHK2, SPIN1, SPIN2B, SPIN3, SPINK2, SPINT2, SPIRE1, SPMIP4, SPMIP6,
SPMIP8, SPNS1, SPOCD1, SPOUT1, SPPL2A, SPPL2B, SPPL3, SPR, SPRED1, SPRING1, SPRY1, SPRY2, SPRY3, SPRY4, SPRYD4, SPSB3, SPTAN1, SPTBN1, SPTBN4, SPTLC1, SQSTM1, SRBD1, SRC, SRCAP, SRCAP-AS1,
SRCIN1, SRD5A1, SREBF1, SREK1IP1, SRFBP1, SRGAP2, SRGAP3, SRM, SRP14, SRP14-DT, SRP54, SRP68, SRP9, SRPK1, SRPRA, SRR, SRRD, SRRM1, SRRM2, SRRM2-AS1, SRSF2, SRSF3, SRSF4, SRSF5, SS18L2,
SSBP1, SSBP2, SSBP3, SSH2, SSH3, SSR1, SSR2, SSR3, SSX2IP, ST13, ST20, ST20-MTHFS, ST3GAL2, ST6GALNAC2, ST6GALNAC6, STAC, STAG1, STAG1-DT, STAG3, STAG3L3, STAG3L4, STAG3L5P, STAMBP, STAP2, STARD3,
STARD4, STARD5, STARD6, STARD7, STARD8, STAT1, STAT2, STAT3, STAT6, STAU1, STAU2, STEAP1, STIL, STIM1, STIM2, STIM2-AS1, STIP1, STK10, STK11, STK11IP, STK17B, STK25, STK26, STK32A, STK32C,
STK38, STK38L, STK4, STK4-DT, STK40, STKLD1, STMN1, STMN3, STMP1, STN1, STOM, STOML1, STOX2, STPG1, STRADB, STRAP, STRN, STRN3, STRN4, STT3A, STT3A-AS1, STUB1, STUB1-DT, STX10, STX11,
STX12, STX16, STX16-NPEPL1, STX18, STX18-AS1, STX1A, STX2, STX3, STX6, STX7, STX8, STXBP2, STXBP4, STXBP5L, STYK1, STYX, SUCLG2, SUCLG2-DT, SUDS3, SUFU, SUGCT, SUGP1, SUGP2, SUGT1, SUGT1-DT,
SULT6B1, SUN1, SUN2, SUPT16H, SUPT4H1, SUPT5H, SUPT7L, SUPV3L1, SURF1, SURF2, SURF4, SUV39H1, SVBP, SVIP, SVOP, SWI5, SWT1, SYAP1, SYBU, SYCE1L, SYCE2, SYCE3, SYCN, SYDE2, SYF2,
SYMPK, SYNC, SYNE1, SYNGAP1, SYNGR2, SYNPO2, SYNPR, SYPL1, SYS1, SYS1-DBNDD2, SYT1, SYT11, SYT17, SYT2, SYT5, SYT7, SYT9, SYTL1, SZRD1, SZT2, TAB1, TAB3, TACC2, TACC3, TACO1,
TADA3, TAF10, TAF12, TAF1A, TAF1A-AS1, TAF2, TAF3, TAF4B, TAF6, TAF6L, TAF8, TAF9, TAF9B, TAFA2, TAGLN2, TAMALIN, TAMM41, TANGO2, TANK, TAOK1, TAOK2, TARDBP, TARS1, TARS2, TAS1R1,
TASOR, TATDN2, TATDN3, TBC1D10A, TBC1D14, TBC1D15, TBC1D17, TBC1D2, TBC1D22B, TBC1D2B, TBC1D31, TBC1D4, TBC1D8, TBC1D8B, TBCA, TBCC, TBCCD1, TBCD, TBKBP1, TBL1X, TBL3, TBP, TBPL1, TBX18, TBXA2R,
TBXAS1, TCAF1, TCAP, TCEA1, TCEA2, TCEANC2, TCERG1, TCF12, TCF25, TCF3, TCF4, TCF7, TCF7L1, TCF7L2, TCFL5, TCOF1, TCP11L2, TCTA, TCTN1, TCTN2, TCTN3, TDG, TDP1, TDP2, TDRKH,
TDRKH-AS1, TEC, TECPR1, TECPR2, TECR, TEDC1, TEDC2, TEF, TEFM, TEKT2, Telomerase-vert, TENT4A, TENT4B, TENT5B, TENT5C, TENT5C-DT, TEP1, TEPSIN, TERC, TERF2, TESC, TESK2, TESMIN, TEX10, TEX261,
TEX38, TFAP2A, TFAP2C, TFAP4, TFB1M, TFDP2, TFE3, TFEB, TFIP11, TFIP11-DT, TFPT, TFR2, TFRC, TGDS, TGFB1, TGFBR3, TGIF1, TGIF2, TGM2, TGOLN2, TGS1, THAP1, THAP11, THAP12, THAP2,
THAP3, THAP4, THAP5, THAP6, THAP7, THAP7-AS1, THAP8, THBD, THEM4, THG1L, THNSL1, THOC2, THOC5, THOC6, THOC7, THOP1, THUMPD1, THUMPD3, THUMPD3-AS1, THYN1, TIAL1, TIAM1, TIAM2, TICAM1, TIFA,
TIGD3, TIGD4, TIGD7, TIMCC, TIMELESS, TIMM10, TIMM10B, TIMM17A, TIMM29, TIMM44, TIMM50, TIMMDC1, TIMP1, TIMP3, TINF2, TIPARP, TIPE1, TIPIN, TIPRL, TJAP1, TJP3, TK1, TK2, TLCD3A, TLE1,
TLE2, TLE4, TLE6, TLK1, TLK2, TLL2, TLN1, TLNRD1, TLR5, TLX1, TLX1NB, TM2D1, TM2D2, TM9SF1, TM9SF2, TM9SF4, TMA7, TMBIM6, TMCC1, TMCC1-DT, TMCC2, TMCO6, TMED1, TMED10, TMED5,
TMED7, TMED7-TICAM2, TMEM100, TMEM101, TMEM102, TMEM106C, TMEM11, TMEM11-DT, TMEM115, TMEM116, TMEM121, TMEM121B, TMEM123, TMEM123-DT, TMEM126A, TMEM126B, TMEM127, TMEM128, TMEM129, TMEM130, TMEM131, TMEM132E-DT, TMEM134, TMEM135, TMEM144,
TMEM14B, TMEM14B-DT, TMEM14C, TMEM150A, TMEM160, TMEM161B, TMEM161B-DT, TMEM164, TMEM167B-DT, TMEM168, TMEM170A, TMEM170B, TMEM179B, TMEM181, TMEM184B, TMEM184C, TMEM185A, TMEM185B, TMEM187, TMEM191C, TMEM192, TMEM198, TMEM198B, TMEM200B, TMEM201,
TMEM203, TMEM208, TMEM209, TMEM217, TMEM222, TMEM223, TMEM229A, TMEM234, TMEM242, TMEM245, TMEM248, TMEM25, TMEM250, TMEM253, TMEM254, TMEM255B, TMEM256, TMEM259, TMEM26, TMEM33, TMEM35B, TMEM37, TMEM39A, TMEM39B, TMEM41A,
TMEM41B, TMEM44, TMEM45A, TMEM47, TMEM50A, TMEM52, TMEM59, TMEM59L, TMEM60, TMEM64, TMEM65, TMEM68, TMEM69, TMEM70, TMEM74B, TMEM86A, TMEM87A, TMEM87B, TMEM9, TMEM91, TMEM92, TMEM94, TMEM97, TMEM9B, TMLHE,
TMOD2, TMPO, TMPOP2, TMSB15B, TMT1B, TMTC3, TMTC4, TMUB1, TMX1, TMX2, TMX2-CTNND1, TMX4, TNFAIP1, TNFAIP2, TNFAIP8, TNFRSF10B, TNFRSF10D, TNFRSF1A, TNFRSF21, TNFSF13, TNFSF9, TNIK, TNIP1, TNK2, TNKS,
TNNC2, TNNI3, TNNT1, TNPO2, TNRC6B, TNRC6C, TNS1, TNS2, TNS2-AS1, TOB2, TOE1, TOLLIP-DT, TOM1L2, TOMM22, TOMM34, TOMM40L, TOMM6, TOP2A, TOP2B, TOP3A, TOP3B, TOP6BL, TOR1A, TOR1AIP2, TOR1B,
TOR2A, TOX4, TP53BP1, TP73, TPBGL, TPCN2, TPGS2, TPK1, TPM2, TPM3P9, TPM4, TPMT, TPP1, TPP2, TPPP3, TPR, TPRA1, TPRG1L, TPRKB, TPRN, TPST2, TPT1, TRA2B, TRABD, TRABD-AS1,
TRABD2B, TRADD, TRAF2, TRAF6, TRAFD1, TRAIP, TRAK2, TRAPPC10, TRAPPC11, TRAPPC14, TRAPPC2B, TRAPPC2L, TRAPPC3, TRAPPC8, TRAPPC9, TRAV12-2, TRDMT1, TREX2, TRGV7, TRIB3, TRIM11, TRIM14, TRIM21, TRIM24, TRIM25,
TRIM27, TRIM32, TRIM35, TRIM36, TRIM37, TRIM39, TRIM41, TRIO, TRIP10, TRIP12, TRIP13, TRIP4, TRMT1, TRMT10C, TRMT13, TRMT1L, TRMT2A, TRMT5, TRMT9B, TRNAU1AP, TRNT1, TROAP, TRPA1, TRPM4, TRUB1,
TSC1, TSC22D1, TSC22D3, TSC22D4, TSEN34, TSFM, TSGA10, TSHZ3, TSKU, TSKU-AS1, TSLIG2, TSLIG3C, TSLP, TSN, TSNAXIP1, TSPAN13, TSPAN31, TSPAN9, TSPEAR-AS1, TSPYL2, TSSC4, TSSK3, TSSK6, TST, TSTD2,
TTBK1, TTC1, TTC12, TTC12-DT, TTC13, TTC21B, TTC23, TTC23L, TTC23L-AS1, TTC29, TTC3, TTC31, TTC32, TTC33, TTC36-AS1, TTC38, TTC4, TTC5, TTC6, TTC7A, TTC9C, TTK, TTLL11, TTLL12, TTLL4,
TTLL6, TTPAL, TTYH2, TTYH3, TUB, TUBA3FP, TUBA4A, TUBB2A, TUBB4A, TUBB4B, TUBG2, TUBGCP2, TUFM, TUFT1, TUSC1, TUSC2, TUT4, TUT7, TVP23B, TWIST1, TWSG1, TWSG1-DT, TXLNA, TXNDC11, TXNDC12,
TXNDC16, TXNDC17, TXNDC5, TXNL1, TXNL4A, TXNL4B, TXNRD1, TYK2, TYW1B, TZMP1, U2SURP, U2SURP-AS1, U73169.1, UACA, UAP1, UBA1, UBA3, UBA52, UBA6, UBA6-DT, UBALD1, UBALD2, UBAP2L, UBC, UBE2B,
UBE2C, UBE2D1, UBE2D3, UBE2E1, UBE2E2-DT, UBE2F, UBE2F-SCLY, UBE2G1, UBE2H, UBE2I, UBE2L3, UBE2L5, UBE2O, UBE2Q2, UBE2Q2P1, UBE2R2, UBE2V1, UBE2Z, UBE3C, UBE4A, UBFD1, UBL4A, UBL5, UBL7, UBL7-DT,
UBOX5, UBP1, UBQLN4, UBR1, UBR3, UBR5, UBTD1, UBTF, UCK1, UCKL1, UEVLD, UFC1, UFD1, UFM1, UFSP2, UGDH, UGDH-AS1, UGP2, UGT3A2, UGT8, UHRF2, UIMC1, ULBP1, ULBP2, ULBP3,
ULK1, ULK3, ULK4, UNC119B, UNC13B, UNC45A, UNC5A, UNC5B, UNC5B-AS1, UNC5CL, UNC93B1, UNKL, UNKL-AS1, UPF2, UPF3A, UPK3B, UPP2, UPRT, UQCC2, UQCC5, UQCC6, UQCR10, UQCR11, UQCRC2, UQCRFS1-DT,
UQCRQ, URB1, URB2, URGCP, URGCP-MRPS24, URI1, URM1, UROD, UROS, USE1, USF1, USH1G, USO1, USP1, USP12, USP15, USP19, USP2, USP2-AS1, USP20, USP21, USP22, USP24, USP27X, USP27X-DT,
USP3, USP30, USP31, USP33, USP34, USP34-DT, USP36, USP37, USP39, USP40, USP43, USP5, USP51, USP8, USPL1, UST, UTP14A, UTP15, UTP18, UTP20, UTP23, UTP6, UTRN, UVRAG, UVSSA,
UXT, VAC14, VAMP1, VAMP2, VAMP3, VAMP4, VAMP7, VAMP8, VANGL1, VANGL2, VAPA, VAPB, VARS1, VARS2, VASN, VAT1, VAX2, VCAN, VCF1, VCL, VCP, VCPIP1, VCPKMT, VEGFA, VEGFB,
VGLL4, VHL, VIPR1, VKORC1L1, VLDLR, VLDLR-AS1, VMA12, VMAC, VMP1, VOPP1, VPS11, VPS13A, VPS16, VPS18, VPS26A, VPS26C, VPS28, VPS37A, VPS37D, VPS4B, VPS50, VPS51, VPS52, VRK1, VRK2,
VRK3, VSIG10, VSTM2L, VTI1B, VWA1, VWA7, WAPL, WAPL-DT, WARS2, WARS2-AS1, WASF3, WASHC2A, WASHC2C, WASHC2FP, WASHC3, WASHC5, WDCP, WDFY2, WDFY3, WDFY3-AS2, WDHD1, WDR11, WDR11-DT, WDR13, WDR18,
WDR19, WDR20, WDR24, WDR27, WDR31, WDR36, WDR37, WDR43, WDR45, WDR46, WDR47, WDR53, WDR6, WDR62, WDR70, WDR73, WDR76, WDR81, WDR82, WDR83, WDR90, WDR93, WDTC1, WEE1, WEE2-AS1,
WFS1, WHAMM, WHRN, WIPF2, WIPI1, WIPI2, WNT10A, WNT9A, WNT9B, WRAP53, WRAP73, WRN, WRNIP1, WWC1, WWC2, WWOX, WWP1, WWP2, WWTR1, WWTR1-AS1, XAB2, XIST, XKR4, XKR6, XKR7,
XPNPEP3, XPO6, XPOT, XPR1, XRCC3, XRN1, XRRA1, XXYLT1, XYLB, XYLT1, XYLT2, YAF2, YAP1, YAP1-DT, YARS1, YBEY, YBX2, YDJC, YEATS2, YEATS4, YES1, YIPF2, YIPF3, YIPF5, YJU2,
YJU2B, YKT6, YME1L1, YOD1, YTHDC1, YWHAB, YWHAG, YWHAQ, YWHAZ, YY1, Y_RNA, Z82244.2, Z95114.4, Z98752.4, Z99774.1, Z99943.1, ZBED11, ZBTB11-AS1, ZBTB14, ZBTB16, ZBTB18, ZBTB20, ZBTB21, ZBTB22, ZBTB26,
ZBTB34, ZBTB35, ZBTB37, ZBTB4, ZBTB41, ZBTB43, ZBTB44, ZBTB44-DT, ZBTB48, ZBTB49, ZBTB5, ZBTB7A, ZBTB9, ZC2HC1A, ZC2HC1C, ZC3H10, ZC3H13, ZC3H18, ZC3H4, ZC3H7B, ZC3HC1, ZCCHC17, ZCCHC2, ZCCHC24, ZCCHC4,
ZCCHC7, ZCRB1, ZDBF2, ZDHHC1, ZDHHC12, ZDHHC13, ZDHHC14, ZDHHC2, ZDHHC20, ZDHHC23, ZDHHC24, ZDHHC3, ZDHHC4, ZDHHC8, ZDHHC8BP, ZEB1, ZEB1-AS1, ZFAND1, ZFAND6, ZFC3H1, ZFP14, ZFP28, ZFP28-DT, ZFP36, ZFP62,
ZFP64, ZFP82, ZFP90, ZFPL1, ZFPM1, ZFTRAF1, ZFYVE1, ZFYVE19, ZFYVE21, ZFYVE26, ZFYVE28, ZHX1, ZHX1-C8orf76, ZHX3, ZKSCAN2, ZKSCAN2-DT, ZKSCAN3, ZKSCAN5, ZKSCAN8, ZMAT1, ZMAT2, ZMAT5, ZMPSTE24, ZMYM2, ZMYM4,
ZMYM6, ZMYND12, ZNF10, ZNF100, ZNF112, ZNF133, ZNF134, ZNF136, ZNF14, ZNF140, ZNF142, ZNF143, ZNF143-AS1, ZNF148, ZNF16, ZNF160, ZNF169, ZNF174, ZNF175, ZNF18, ZNF181, ZNF184, ZNF189, ZNF195, ZNF2,
ZNF200, ZNF205, ZNF211, ZNF213-AS1, ZNF214, ZNF219, ZNF221, ZNF223, ZNF226, ZNF227, ZNF229, ZNF230, ZNF230-DT, ZNF235, ZNF239, ZNF24, ZNF248, ZNF250, ZNF251, ZNF254, ZNF256, ZNF26, ZNF260, ZNF264, ZNF267,
ZNF271P, ZNF273, ZNF277, ZNF28, ZNF280D, ZNF281, ZNF282, ZNF284, ZNF285, ZNF286A, ZNF296, ZNF304, ZNF318, ZNF32, ZNF320, ZNF321P, ZNF326, ZNF333, ZNF335, ZNF337-AS1, ZNF341-AS1, ZNF345, ZNF350, ZNF354A, ZNF354B,
ZNF354C, ZNF384, ZNF391, ZNF394, ZNF396, ZNF397, ZNF398, ZNF408, ZNF41, ZNF414, ZNF417, ZNF425, ZNF426, ZNF426-DT, ZNF430, ZNF431, ZNF432, ZNF433, ZNF433-AS1, ZNF438, ZNF44, ZNF440, ZNF441, ZNF444, ZNF45,
ZNF451, ZNF460, ZNF460-AS1, ZNF467, ZNF468, ZNF470, ZNF470-DT, ZNF473, ZNF48, ZNF485, ZNF486, ZNF488, ZNF500, ZNF501, ZNF506, ZNF507, ZNF511, ZNF511-PRAP1, ZNF512, ZNF514, ZNF519, ZNF524, ZNF525, ZNF526, ZNF527,
ZNF529, ZNF529-AS1, ZNF540, ZNF542P, ZNF543, ZNF547, ZNF550, ZNF552, ZNF554, ZNF557, ZNF558, ZNF562, ZNF563, ZNF564, ZNF567, ZNF569, ZNF56P, ZNF57, ZNF570, ZNF577, ZNF578, ZNF580, ZNF581, ZNF584, ZNF585A,
ZNF585B, ZNF593, ZNF596, ZNF597, ZNF598, ZNF599, ZNF600, ZNF606, ZNF606-AS1, ZNF610, ZNF611, ZNF613, ZNF614, ZNF615, ZNF621, ZNF625, ZNF628, ZNF629, ZNF638, ZNF639, ZNF646, ZNF649-AS1, ZNF653, ZNF654, ZNF66,
ZNF667, ZNF667-AS1, ZNF668, ZNF669, ZNF672, ZNF674, ZNF674-AS1, ZNF677, ZNF682, ZNF687, ZNF688, ZNF689, ZNF696, ZNF697, ZNF699, ZNF70, ZNF700, ZNF701, ZNF703, ZNF706, ZNF708, ZNF709, ZNF71, ZNF717, ZNF721,
ZNF726, ZNF736, ZNF749, ZNF75A, ZNF76, ZNF761, ZNF764, ZNF766, ZNF772, ZNF773, ZNF775, ZNF776, ZNF782, ZNF784, ZNF786, ZNF787, ZNF789, ZNF790, ZNF790-AS1, ZNF792, ZNF805, ZNF808, ZNF813, ZNF816, ZNF816-ZNF321P,
ZNF821, ZNF823, ZNF83, ZNF833P, ZNF839, ZNF84, ZNF84-DT, ZNF841, ZNF845, ZNF860, ZNF865, ZNF875, ZNF878, ZNF891, ZNF892, ZNF91, ZNG1B, ZNHIT1, ZNHIT2, ZNRD2, ZNRF1, ZNRF2, ZNRF3, ZP3, ZPR1,
ZRSR2, ZSCAN10, ZSCAN2, ZSCAN20, ZSCAN21, ZSCAN30, ZSCAN31, ZSCAN32, ZSCAN5A, ZSCAN5A-AS1, ZSCAN9, ZSWIM4, ZSWIM8, ZSWIM9, ZWILCH, ZYG11A, ZYX, ZZEF1
